Disease: autosomal recessive spinocerebellar ataxia 31
Species: Drosophila melanogaster
Database: Alliance of Genome Resources disease annotations
Description: An autosomal recessive cerebellar ataxia characterized by global developmental delay with hypotonia and variably impaired intellectual and language development that has material basis in homozygous or compound heterozygous mutation in the ATG7 gene on chromosome 3p25.
Identifier: DOID:0070412
Synonyms: ATG7-RELATED CONDITION; SCAR31
Parent terms: is a autosomal recessive cerebellar ataxia
Evidence codes: IEA electronic annotation

Associated genes (1):
- Atg7 (Autophagy-related 7): implicated via orthology, IEA based on ATG7 (Hsa)
